ubiquitin-protein transferase inhibitor activity
Canis lupus familiaris, Gene Ontology annotations

Binds to and stops, prevents or reduces the activity of a ubiquitin-protein transferase.

Identifier: GO:0055105
Parent terms: is a enzyme inhibitor activity; is a ubiquitin-protein transferase regulator activity
Child terms with annotated genes: ubiquitin ligase inhibitor activity (4)
Aspect: molecular function
Evidence codes: IBA biological aspect of ancestor; IEA electronic annotation

Genes annotated directly (2):
- GLMN (glomulin, FKBP associated protein): enables, IBA; IEA
- OTUB1 (OTU deubiquitinase, ubiquitin aldehyde binding 1): enables, IEA

Further genes annotated to more specific terms (4):
FBXO43, FBXO5, LIMK1, RPL23
